Atg1/ULK1 kinase complex
Xenopus tropicalis, Gene Ontology annotations

A protein complex consisting of Atg1 (or Atg1 homologs e.g. ULK1, ULK2 in mammals) and Atg13 along with other proteins that regulate its function (e.g. Atg17 in yeast or RB1CC1(FIP200) in mammals). This complex has serine/threonine protein kinase activity and is involved in autophagosome formation.

Identifier: GO:1990316
Synonyms: ATG1 kinase complex; ATG1-ATG13 complex; ATG1/ULK1 signaling complex; Atg1p signalling complex; autophagy-initiation complex; ULK complex
Parent terms: is a serine/threonine protein kinase complex; part of cytoplasm
Aspect: cellular component
Evidence codes: IBA biological aspect of ancestor; IEA electronic annotation

Genes annotated directly (3):
- atg101 (autophagy related 101): part of, IBA
- atg13 (autophagy related 13): part of, IEA; IBA
- rb1cc1 (RB1 inducible coiled-coil 1): part of, IEA; IBA
